GO term: ethanol dehydrogenase (NAD+) activity
Species: Arabidopsis thaliana
Database: Gene Ontology annotations
Description: Catalysis of the reaction: ethanol + NAD+ = acetaldehyde + NADH + H+.
Identifier: GO:0120542
Parent terms: is a alcohol dehydrogenase (NAD+) activity
Aspect: molecular function
Evidence codes: EXP inferred from experiment; IEA electronic annotation

Genes annotated directly (1):
- ADH1 (alcohol dehydrogenase 1): enables, EXP PMID:38308388; IEA
